18172295-SuppTable4
Homo sapiens, Harmonizome dataset GeneSigDB Published Gene Signatures

Study: PMID:18172295
Link: http://genesigdb.org/genesigdb/signaturedetail.jsp?signatureId=18172295-SuppTable4
Set type: PubMedID
Association: gene-PubMedID associations by PubMedID of publication reporting gene signature
Measurement: association by data aggregation

Genes (364):
AAK1, ABCE1, ABHD14A, ADCY7, ADGRA3, ADRB2, AIM2, AK1, ALDH3B1, ALG8, AMY1A, ANK3, ANP32B, APOBEC3B, APOBEC3G, ARHGDIB, ASNS, ATF3, ATF4, ATF5, ATIC, AUTS2, AVEN, BAG3, BCL2,
BCL2L1, BCL3, BLNK, BTN3A2, CA2, CALR, CAPN2, CASP1, CATSPER2, CBR3, CBS, CBX4, CCN4, CCND1, CCND2, CCR1, CCR2, CD180, CD28, CD44, CD48, CD52, CD58, CD79B, CDK5R1,
CDKN1B, CDKN2A, CDKN2C, CDS1, CEACAM1, CEBPB, CEBPG, CERS2, CFLAR, CILK1, CLEC2B, CLEC7A, CLGN, CLIC2, CLK1, CNIH3, CNTN6, COPZ2, CRBN, CRLF2, CTBP2, CTH, CTPS1, CTSC, CTSH,
CUL1, CYC1, DCC, DCPS, DDAH1, DDIT3, DDIT4, DDX17, DFFB, DNAAF4, DNAJB1, DNAJB12, DNAJB4, DNAJB9, DNAJC15, DOCK10, DST, DUSP6, E2F2, ECPAS, EHD3, EIF4EBP1, EIF4G2, EIF5, EIF5A,
ELAC2, ELF1, ELOVL6, EMC1, EMP3, ENPP2, EPB41L2, ERO1B, EYA2, F2RL1, FABP5, FAIM, FARP1, FAS, FGFR3, FKBP11, FKBP4, FLI1, FMNL1, FNDC3A, FXYD5, GADD45A, GALNT14, GAS2, GBA1,
GDF15, GGT1, GJA1, GOT1, GPM6B, GSTO1, GTF3A, GTSE1, GUCY1A1, HBB, HBD, HBG1, HDGF, HERC4, HERPUD1, HGF, HLA-DRA, HMOX1, HOMER3, HSPA1A, HSPA1B, HSPA5, HSPA6, HSPB1, HSPD1,
HSPE1, HSPH1, IDH1, IFI16, IFNAR2, IFRD1, IGKC, IL21R, IL27RA, IL2RG, IL6R, ILF3, INHBE, INPP5D, IQGAP2, IRAG2, IRAK1, IRF4, IRF8, ISG20, ITGA4, ITGB5, ITGB7, JCHAIN, JMJD1C,
KCNK1, KCNN3, KIAA1549L, KLHL21, LAPTM5, LARP1, LRP2BP, LRP8, LRRC41, LSAMP, LY9, LY96, MAF, MAFF, MAFG, MAGEH1, MAP1B, MAP4K1, MAPK13, MARCHF6, MARS1, MBNL1, MBP, MFNG, MGAT3,
MIA2, MMP16, MRPL3, MRPS15, MYB, MYBL2, MYC, MYCL, MYCN, MYL2, MYOM2, NFE2L1, NFIC, NMRK2, NMU, NR3C1, NSD2, NSMAF, NUAK1, NUDT1, NUP210, OAS1, OAS2, OGT, OLR1,
OSBPL1A, P2RX5, PAK1IP1, PALM2AKAP2, PBX1, PDE3B, PDE4D, PDIA3, PDIA4, PDIA6, PDK1, PDZK1, PFAS, PFKP, PGM3, PHACTR2, PHF11, PHGDH, PIM2, PITPNC1, PITX1, PKD1, PLA2G4B, PLCL2, PLK1,
PLTP, PMAIP1, PMF1, PMM2, POLR3E, POU2AF1, PPARGC1A, PPFIBP1, PPIF, PPP1R15A, PPP1R16B, PPRC1, PRTN3, PSAT1, PSMB10, PSPH, PTPRC, PUS1, PXDN, QPCT, RAB15, RAN, RASGRP3, RBM3, RFPL2,
RGS16, RHOBTB1, RHOH, RORA, RPL10, RPS19, RPS6KA2, RRM2, RRS1, RUBCNL, S100A11, SCD, SDC1, SEC24D, SELPLG, SERP1, SERPINH1, SET, SETBP1, SFPQ, SH2D1A, SHMT2, SLA, SLC16A6, SLC19A1,
SLC1A4, SLC25A15, SLC25A51, SLC33A1, SLC38A1, SLC3A2, SLC5A3, SLC6A15, SLC7A11, SLC7A5, SLCO4C1, SMYD5, SNHG32, SNTB1, SORD, SOX11, SPCS2, SRM, SSX4, ST14, ST3GAL6, ST6GAL1, ST7, STAG2, STAT6,
STK39, SUCLG2, SULF1, SUMO3, SYNE3, SYT11, TAPBPL, TCF4, THBS1, THUMPD2, TIMM44, TLK1, TMED1, TMEM255A, TMPRSS3, TNFRSF10D, TNFRSF14, TNFRSF17, TPP1, TRAF3IP3, TRBV21-1, TRIB1, TRIB3, TSHR, TXNDC5,
TYMS, UBE2E1, UBE2J1, UCK2, UFM1, USF2, USH2A, VARS1, WARS1, WNT5B, XBP1, ZBTB38, ZHX2, ZNF532
